# striated muscle cell development (GO:0055002)

Organism: Homo sapiens
Source: miEAA, GO Annotations indirect mature

microRNAs (16):
hsa-miR-10b-5p hsa-miR-1264 hsa-miR-143-3p hsa-miR-149-5p hsa-miR-302a-3p hsa-miR-375-3p hsa-miR-4480 hsa-miR-4668-5p hsa-miR-4756-3p hsa-miR-4778-3p hsa-miR-494-3p hsa-miR-5582-5p hsa-miR-652-5p hsa-miR-6732-3p hsa-miR-6740-3p hsa-miR-9-5p
